Gene set: otic vesicle morphogenesis (GO:0071600)
Species: Danio rerio
Database: FishEnrichr library GO Biological Process 2018
Set type: genes annotated to a Gene Ontology biological process

Genes (19):
- atp1a1a
- cep290 (centrosomal protein 290)
- crbn (cereblon)
- cul4a (cullin 4A)
- dlx3b (distal-less homeobox 3b)
- dlx4b (distal-less homeobox 4b)
- eya1 (EYA transcriptional coactivator and phosphatase 1)
- fgf3 (fibroblast growth factor 3)
- fgf8a (fibroblast growth factor 8a)
- foxi1 (forkhead box i1)
- hnf1ba (HNF1 homeobox Ba)
- igfbp3 (insulin like growth factor binding protein 3)
- nfe2 (nuclear factor, erythroid 2)
- sharpin (SHANK-associated RH domain interacting protein)
- shrprbck1r (sharpin and rbck1 related)
- sox10 (SRY-box transcription factor 10)
- sox9a (SRY-box transcription factor 9a)
- sox9b (SRY-box transcription factor 9b)
- sparc (secreted protein, acidic, cysteine-rich (osteonectin))
